# Wolman disease

Organism: Homo sapiens
Source: GenCC gene-disease validity submissions

Genes (1):
- LIPA (lipase A, lysosomal acid type): supportive (autosomal recessive, Orphanet) PMID:22227072 PMID:26225414

Identifier: MONDO:0019148
